Gene list: SOX11 22085726 ChIP-Seq ESNs Mouse
Species: Mus musculus
Database: Enrichr library ChEA 2022
Study: PMID:22085726
Set type: target genes near binding peaks of a transcription factor in ChIP experiments
Resource: https://maayanlab.cloud/chea3/

Genes (1484):
Abca3, Abcb10, Abcb4, Abcc2, Dcc, Abi3, Ablim3, Abtb2, Acad11, Acads, Acer3, Ackr5, Aco2, Acrbp, Acsm4, Actn4, Actr1a, Acvr2a, Acvrl1, Adam18, Adam28, Adamts10, Adcy6, Add2, Adhfe1,
Adipor1, Adnp, Adora3, Adra1a, Agbl5, Agk, Agpat3, Agt, Ahcyl1, Aif1, Aif1l, Aip, Ajap1, Akap1, Akap4, Akap7, Aldh18a1, Aldh1a3, Aldh1l1, Aldh5a1, Aldh7a1, Alg10, Allc, Alox15, Alpl,
Als2, Alx3, Alx4, Amfr, Anapc7, Ankfy1, Ankle1, Ankrd55, Ankrd69, Anxa2, Anxa6, Anxa7, Ap1m2, Ap2a2, Ap3d1, Ap4s1, Apbb1ip, Apbb2, Apex2, Apobec4, Apold1, Aptx, Aqp2, Arap3, Arb2a,
Arf1, Arfgap1, Arhgap17, Arhgap28, Arhgdia, Arhgef16, Arhgef17, Arhgef2, Arhgef6, Arid1b, Arid4a, Arid5a, Arl11, Arl16, Arl4d, Arl6ip4, Arl8a, Arnt, Arrdc3, Asb17, Asb4, Asb6, Ascc3, Asgr2, Ash1l,
Aspg, Ass1, Atg3, Atox1, Atp11b, Atp13a1, Atp13a3, Atp13a5, Atp1a2, Atp4a, Atp6v1d, Atp8b2, Aup1, Aurkaip1, Avp, B3gnt3, B3gnt4, B3gnt5, B4galt2, B4galt3, B4galt4, B4galt5, B9d1, Bard1, Basp1,
Bax, Baz2a, Bbc3, Bbs7, Bcam, Bcas2, Bcl3, Bcr, Bcs1l, Bdh1, Bhlha9, Bhlhe22, Bicd2, Bik, Birc5, Blvrb, Bmp10, Bnc2, Bola2, Bpi, Brpf1, Brpf3, Btbd1, Btbd16, Btbd7,
Bub1, C1qa, C2cd2, C3ar1, Cab39, Cab39l, Cabin1, Cacnb1, Cacnb2, Cacnb3, Cacng8, Calcrl, Caly, Camk2a, Camkk1, Camp, Canx, Casp2, Cav2, Cbln1, Cbr3, Cbs, Cbx8, Cc2d2a, Ccdc107,
Ccdc12, Ccdc136, Ccdc159, Ccdc3, Ccdc73, Ccdc85b, Ccdc86, Cckbr, Ccl1, Ccl17, Ccl4, Ccne2, Ccng2, Cd164, Cd244a, Cd4, Cd40, Cd46, Cd79b, Cd81, Cdc16, Cdc42ep4, Cdc42ep5, Cdc7, Cdca7,
Cdh1, Cdh16, Cdh26, Cdh6, Cdh9, Cdhr2, Cdk11b, Cdk5rap3, Cdkn2aip, Cdkn3, Cdrt4, Cds2, Cdv3, Ceacam16, Cebpe, Cela2a, Celsr2, Cenpa, Cep250, Cep350, Cep57, Cep70, Cept1, Cfb, Cggbp1,
Chd2, Chd7, Chd9, Chek2, Chpt1, Chrna2, Chst14, Chst15, Chst8, Chsy3, Cirbp, Cisd3, Cish, Cited2, Ckap2, Ckap4, Clasp1, Clcf1, Clcn3, Clcn5, Cldn1, Cldn19, Cldn8, Clec10a, Clec11a,
Clec4e, Clip2, Clk1, Clpb, Clspn, Clstn2, Cma1, Cmc1, Cmpk1, Cmtm3, Cnksr3, Cnnm1, Cnnm2, Cnot12, Cnot4, Cnpy2, Cobll1, Cog8, Coil, Col6a2, Col6a6, Col9a1, Colec12, Commd10, Commd8,
Coq7, Coro6, Cox5a, Cpped1, Cpsf2, Creb5, Crh, Crim1, Crls1, Cryga, Cryl1, Cs, Csmd1, Ctbs, Ctdp1, Ctdsp2, Scp2, Cth, Ctnna3, Ctnnd1, Ctnnd2, Ctrc, Ctsb, Ctsd, Ctsl, Ctxn2,
Cul1, Cxcl12, Cxcl13, Cyb5r1, Cyfip2, Cyp26b1, Cysltr1, Cyth1, Daam1, Dab2ip, Dag1, Dbndd1, Dbp, Dbt, Dck, Dclk1, Dcp1a, Dctn6, Ddc, Ddt, Ddx19b, Ddx41, Ddx42, Ddx52, Ddx56,
Dennd1b, Dennd2a, Derl1, Dhdds, Dhh, Dhodh, Dhrs13, Dhrs2, Hrh2, Dhx40, Diras2, Dlg1, Dlgap3, Dlk1, Dll4, Dmrt2, Dnajc11, Dnajc19, Dock2, Dock6, Dot1l, Dpcd, Dpp7, Dpy19l1, Dpyd,
Dpys, Dr1, Drd4, Dusp11, Dusp23, Dut, Dvl3, Dync1li2, E2f1, E2f3, Ebf4, Ebpl, Ednrb, Eef1g, Eef2, Efcab5, Efemp1, Egfl8, Egflam, Ehd4, Eid1, Eif1ax, Eif2ak2, Eif2s1, Eif3a,
Eif3d, Eif3g, Eif4a1, Eif4e2, Eif4g2, Eif5, Eif5a, Elac2, Ell3, Elovl7, Elp3, Emb, Emid1, Emilin1, Eml4, Eml6, Emp2, Enho, Enpp1, Enpp6, Epc1, Epdr1, Epha10, Epha2, Epha4,
Eras, Ercc2, Ergic1, Erh, Erlin2, Espn, Espnl, Esrrg, Esyt3, Etv3, Evc2, Evpl, Evx2, Extl3, Ezh2, F10, F12, Fabp1, Fabp3, Fads1, Fads2, Fam131a, Fam162b, Fam171a1, Fam174a,
Fam50b, Fam76a, Fam81a, Fam98c, Fastk, Fbxl19, Fbxl5, Fbxo10, Fbxo27, Fbxo36, Fdps, Fdxacb1, Ffar3, Fga, Fgb, Fgf8, Fggy, Fhl5, Fignl1, Fkbp10, Fkbp1a, Fkbp7, Fktn, Fli1, Flii,
Flt1, Flywch2, Fmc1, Fnbp1l, Fntb, Foxd3, Foxj1, Foxj2, Foxo6, Frs3, Fstl3, Fus, Fut1, Fxyd4, Fzr1, G3bp2, Gab3, Gabarapl1, Gabrg1, Gad2, Gal3st1, Galnt10, Galnt12, Galnt5, Gas7,
Gbf1, Gca, Gcgr, Gclm, Gdap1, Gdf1, Gdf15, Gdnf, Gdpd3, Gfod2, Gfra3, Gfra4, Ggnbp2, Gins2, Gjc1, Gjd2, Gjd3, Gk5, Glipr2, Glrx3, Glt6d1, Gmppa, Gnai3, Gnaq, Gnb1,
Gnpat, Golga7b, Got2, Gpc1, Gpc2, Gpihbp1, Gpr107, Gpr132, Gpr135, Gpr137, Gpr137b, Gpr173, Gpr26, Gprc5d, Gpt2, Gpx7, Gramd1a, Grem2, Gria2, Grid2, Grifin, Grin2b, Grxcr1, Gspt1, Gss,
Gstm1, Gstm3, Gstm4, Gstt4, Gsx1, Gtf2a1, Gtf2e2, Gtf2ird2, Gtf3c4, Guca2a, Gucy1a2, Gucy2c, Gzf1, Haao, Hapln3, Hat1, Haus1, Haus6, Hbp1, Hcn3, Hcst, Hdac4, Hemk2, Hepacam, Heph,
Hes5, Hey1, Hfe, Hgs, Hhat, Hhipl2, Hipk1, Hmga1, Hmga2, Hmgb1, Hmgcs2, Hnf1a, Hnf4g, Hnrnph3, Homer3, Homez, Hoxa4, Hoxb13, Hoxc12, Hoxd1, Hpcal4, Hps5, Hs1bp3, Hs3st6, Hsd17b2,
Hsp90ab1, Hspa14, Hspa8, Hsph1, Htr2b, Htr3b, Htr5a, Htra4, Hvcn1, Ido2, Iffo1, Ift140, Ift54, Ift57, Igf2bp1, Igf2bp2, Igfbp5, Igfbp7, Igsf9, Il10, Il12rb1, Il16, Il17rd, Il1r1, Il6,
Impdh1, Ing2, Ing4, Ino80d, Inpp5e, Inpp5f, Insl5, Iqcg, Iqgap3, Irak3, Irx4, Irx5, Isl1, Isy1, Itfg2, Itga2, Itga7, Itga9, Itgam, Itgb1bp1, Itih4, Itpa, Itpk1, Itpr2, Itprip,
Ivns1abp, Iyd, Jag1, Jam3, Jmjd7, Katnb1, Kbtbd11, Kcna1, Kcna3, Kcna5, Kcna6, Kcnc2, Kcne1, Kcng4, Kcnh3, Kcnh6, Kcnj1, Kcnj12, Kcnk2, Kcnk5, Kcnmb4, Kcp, Kdelr1, Kdm2a, Khnyn,
Kif13a, Kif14, Kif21a, Kif23, Kif26a, Kif26b, Kifc3, Klhl14, Klhl17, Klhl20, Klhl23, Klhl29, Klhl30, Klhl31, Klk12, Klk4, Kpna7, Krit1, Krt10, Krt12, Krt71, Krt80, Krtap10-10, Krtap4-6, Krtap8-1,
Krtap9-3, Krtcap2, Krtdap, L1td1, Lama5, Lamp1, Lancl1, Larp1b, Larp6, Lbx1, Lce1c, Lce3b, Lcn8, Ldha, Ldlr, Ldlrap1, Leng8, Lgals1, Lgi3, Lipe, Liph, Llph, Lman1, Lmnb1, Lmx1b,
Lnpep, Lnx1, Lonrf1, Lonrf2, Loxl2, Loxl4, Lpar5, Lpgat1, Lrit1, Lrp4, Lrrc10b, Lrrc2, Lrrc30, Lrrc59, Lrrc8e, Lrrn1, Lrtm2, Lsm1, Ltbp4, Ly6g5c, Lyn, Lypd5, Lyrm4, Lysmd4, Lyve1,
Lzts2, Macc1, Macf1, Mad2l1bp, Mafk, Magee2, Mal, Mall, Man2a1, Map3k4, Map4k4, Mapk3, Mapk8, Mapk8ip3, Ebf3, Marcks, Maz, Mbd1, Mbd3, Mblac1, Mboat2, Mc5r, Mcam, Mcm5, Mcm7,
Mdk, Mdn1, Mdp1, Med22, Med4, Mef2b, Megf11, Mei1, Meox1, Mep1a, Mepce, Metap1, Metap2, Mettl13, Mex3d, Mfap5, Mfn1, Mfsd1, Mfsd6, Mgat3, Mib1, Micall2, Mier3, Mixl1, Mkx,
Mllt3, Mllt6, Mn1, Mos, Morc3, Moxd1, Mpnd, Mpp4, Mpzl2, Mro, Mrpl36, Mrpl55, Mrps23, Mrps35, Mrps6, Mrps7, Mrs2, Mtfmt, Mthfd2l, Mtmr12, Mtor, Mtrf1, Mtrf1l, Mtx2, Muc6,
Mul1, Mx2, Mxd3, Mxra8, Mycbpap, Myf5, Myh1, Myh4, Myh7b, Myl1, Myo16, Myo1g, Myo6, Mypn, N4bp2l2, Naa15, Naa35, Naa40, Naalad2, Nae1, Naglu, Napa, Nat1, Nat10, Nbeal1,
Ncald, Ncapd3, Ncaph, Ncaph2, Nck2, Nckap5l, Ncoa2, Ncoa3, Ncstn, Ndc80, Ndel1, Ndfip2, Ndrg4, Ndufa13, Ndufa2, Ndufs8, Neb, Neil3, Nek4, Nek8, Nes, Nfat5, Nfatc3, Nfil3, Nfkbie,
Ninl, Nipal3, Nkain3, Nkx2-1, Nkx3-1, Nlrp3, Nol4, Nolc1, Nono, Notch2, Notch3, Nova1, Nox3, Npm1, Npm2, Nptxr, Nr2c2, Nr5a1, Sf1, Nrbp2, Nrp1, Nrtn, Nrxn3, Nt5dc1, Ntn5, Nubp1,
Nufip1, Nufip2, Nup153, Nup160, Nxnl2, Nxt1, Oaz3, Ocln, Ogg1, Orai2, Orm2, Ormdl2, Osbp2, Osgin1, Ovgp1, Ovol2, P2rx7, P4ha2, P4htm, Pafah1b2, Pak4, Pak6, Palld, Papln, Papolb,
Parm1, Parp14, Pars2, Parvb, Patz1, Pax3, Pbld1, Pcbp2, Pcca, Pcdh8, Pcdha10, Pcdha5, Pcdhac1, Pcdhb8, Pcdhga6, Pcdhgb2, Pcmtd1, Pcnt, Pcolce2, Pcp2, Pcsk9, Pdcd10, Pdcd5, Pde1b, Pde4c,
Pde8a, Pdha1, Pdk2, Pdlim1, Pdp1, Pds5a, Pdzd9, Pdzk1ip1, Pebp4, Pecam1, Pemt, Per1, Perp, Pex10, Pex16, Pgls, Phactr3, Phf21b, Phkg1, Phldb2, Phlpp2, Phyhipl, Pif1, Piga, Pign,
Pik3ap1, Pik3r3, Pitx2, Pkd1l2, Pkhd1, Pkn3, Pknox1, Pla2g2d, Plat, Plcb3, Plcg1, Plcl2, Plekha8, Plekhj1, Plin3, Plin4, Plin5, Plk4, Plod1, Plscr3, Plxnd1, Pmp2, Pnma3, Pold2, Polr1b,
Polr1c, Rbp7, Polr3d, Pomp, Pomt1, Popdc1, Pou3f1, Ppa2, Ppargc1a, Ppdpf, Ppfia3, Ppm1k, Ppp1ca, Ppp1cc, Ppp1r10, Ppp1r12a, Ppp1r8, Ppp2r5b, Pprc1, Pptc7, Ppwd1, Prdm9, Prdx5, Preb, Prelp,
Prkce, Prl, Prmt1, Prmt2, Prnd, Prokr2, Prr5, Prrc1, Prrg4, Prrt4, Prss27, Prss37, Psen2, Psip1, Psmc3, Psmd11, Psph, Ptges3, Pgf, Pth2r, Ptms, Ptprb, Ptprd, Ptprq, Qprt,
Qrfpr, Rab11fip1, Rab11fip3, Rab27a, Rab32, Rab36, Rad23b, Rad50, Rad51ap2, Rad9b, Raf1, Rai14, Rai2, Ralb, Ralbp1, Ranbp17, Ranbp3, Rap1gds1, Rap2b, Rapgef3, Rarg, Rarres2, Rasgef1a, Rasl11b, Rassf7,
Rbm15b, Rbm17, Rbm20, Rbm25, Rbm39, Rbm5, Rbmx, Rbmxl2, Rbp1, Rbp3, Rcan1, Rcn3, Rcsd1, Rd3, Reep1, Reep4, Rem1, Retsat, Rev1, Rfc3, Rfwd3, Rfx5, Rgl1, Rgs2, Rgs6,
Rhbdf1, Rhobtb1, Rhof, Rhoh, Rhoq, Rhov, Rhpn2, Rimklb, Ripk3, Rnaseh2c, Rnasel, Rnf121, Rnf123, Rnf138, Rnf180, Rnft1, Rngtt, Rnls, Rnpepl1, Robo1, Robo4, Rpf1, Rpf2, Rph3a, Rpl26,
Rpl27, Rpl29, Rpl32, Rpl37, Rpp21, Rprd2, Rps12, Rps19, Rps2, Rps26, Rps6ka5, Rps6kc1, Rras, Rrp1, Rrp1b, Rsbn1, Rsph6a, Rspo1, Rtn3, Rufy2, Rufy4, Runx3, Sacm1l, Samd10, Samd14,
Sap18, Sars2, Sass6, Sbk1, Sbno2, Scamp4, Scaper, Scara5, Scarf2, Schip1, Scin, Scn4a, Scn9a, Scnn1a, Scnn1g, Scrib, Scrt2, Sct, Scube2, Scyl3, Sdc3, Sdcbp, Sdccag8, Sec13, Sec22a,
Sec22c, Seh1l, Sel1l3, Sema4c, Sema4g, Senp5, Sephs1, Sla, Serpina10, Serpina12, Serpinc1, Sertad1, Sesn3, Setd1a, Setd2, Setd7, Sf3a3, Sf3b1, Sfi1, Sftpa1, Sfxn3, Sgcd, Sgpp1, Sh3bp4, Sh3gl3,
Sh3pxd2a, Shc2, Shd, She, Shpk, Shroom3, Siah2, Sidt1, Sirt4, Ska1, Slc17a5, Slc22a14, Slc22a17, Slc22a5, Slc25a2, Slc25a38, Slc26a6, Slc27a2, Slc29a1, Slc29a2, Slc29a3, Slc29a4, Slc2a12, Slc30a10, Slc32a1,
Slc35c1, Slc35f2, Slc35f5, Slc37a2, Slc38a8, Slc41a3, Slc43a2, Slc44a5, Slc45a3, Slc47a2, Slc5a7, Slc6a18, Slc6a6, Slc8a1, Slit2, Slu7, Smad5, Smad7, Smpd4, Smtnl2, Snai3, Snap91, Snapin, Snca, Snrpc,
Sntg1, Sntg2, Snx13, Snx19, Snx32, Snx6, Acat2, Soat2, Socs3, Son, Sox12, Sox17, Sox7, Sox9, Sp6, Spag9, Sparc, Sparcl1, Spast, Spata13, Spata24, Spata3, Spg11, Spg7, Spns1, Spock2,
Spock3, Spred3, Spry2, Sqle, Add1, Srpk1, Srrd, Srrm4, Ssh1, St3gal5, St6gal1, St6galnac1, St6galnac3, St8sia5, Stac3, Stard7, Stat3, Stau2, Stim1, Stk17b, Stk31, Sumf2, Sun1, Sun5, Supt6,
Supv3l1, Susd3, Susd4, Suz12, Syngr2, Synj2, Synm, Taar6, Tacc3, Tada2a, Taf1d, Tap2, Tbata, Tbc1d20, Tbx5, Tcf15, Tchp, Tcp11, Tcta, Tdg, Tdrd6, Tecpr1, Tecpr2, Tef, Tekt4,
Tert, Tet1, Tex10, Tfg, Tgfbr2, Tgif2, Thap7, Thsd7a, Tigd4, Timcc, Timm10, Tk1, Tln1, Tln2, Tmco2, Tmco6, Tmed5, Tmed6, Tmem100, Tmem102, Tmem106b, Tmem108, Tmem116, Tmem147, Tmem158,
Tmem161a, Tmem170b, Tmem185b, Tmem43, Tmem52, Tmem64, Tmem86a, Tmem86b, Tmem9, Tmem98, Tmx2, Tnfaip8, Tnfrsf13b, Tnfrsf25, Tnfsf13, Tnip2, Tnnc2, Tnni3, Tnr, Tob2, Tom1, Topors, Tpd52l1, Tph2, Tpm3,
Tpra1, Tprn, Traf1, Tram1, Trappc5, Trem1, Trerf1, Trim28, Trim3, Trim7, Trmt2a, Trpa1, Trpc7, Trpm7, Trpv2, Trpv4, Tsc22d1, Tsen54, Tsfm, Tslp, Tspan18, Tssc4, Ttc27, Ttc5, Ttll1,
Ttll9, Ttyh2, Tubb2b, Tubg2, Tusc2, Txlnb, Txnip, Tyr, U2af2, Uap1l1, Ube2d3, Ube2m, Ube2v1, Ubqln3, Ubqln4, Ubxn4, Ucn3, Ucp2, Ugdh, Ugt3a1, Ulk4, Unc13c, Unc5d, Uncx, Upk1a,
Urgcp, Use1, Usf2, Ush2a, Uso1, Usp1, Usp22, Usp4, Usp42, Usp49, Usp5, Usp53, Vamp2, Vamp7, Vamp8, Vars2, Vax1, Vdr, Vezf1, Vill, Vldlr, Vma22, Vopp1, Vps29, Vps45,
Vta1, Vwce, Wdfy1, Wdr19, Wdr45, Wdr48, Wdr6, Wdr70, Wfdc11, Wfdc5, Wnt10b, Wnt7b, Wnt9b, Wsb2, Wwc1, Wwtr1, Xab2, Xkr5, Xpo1, Xylt1, Ybx2, Yeats2, Yes1, Yif1a, Yipf4,
Yipf5, Ylpm1, Ywhab, Ywhaz, Zbp1, Zbtb16, Zbtb2, Zbtb5, Zbtb7c, Zbtb8a, Zc3h11a, Zc3h12d, Zcchc3, Zcchc4, Zcwpw1, Zdhhc5, Zfhx2, Zfhx4, Zfp14, Zfp36l2, Zfp69, Zfp90, Zfr, Zhx1, Zkscan5,
Zmat1, Zmat2, Zmiz1, Zmiz2, Zmym6, Zpbp
